Gene list: GOBP_CELL_SURFACE_TOLL_LIKE_RECEPTOR_SIGNALING_PATHWAY
Species: Mus musculus
Database: MSigDB 2026.2.Mm, GO biological process
Description: cell surface toll-like receptor signaling pathway
Exact source: GO:0140895

Members (83):
Acod1, Akt1, Ap3b1, Appl1, Appl2, Arf6, Bpifb1, C1qtnf4, Cav1, Cd14, Cd36, Chuk, Cyba, Dab2ip, Ecsit, F2rl1, Gdi1, Gusb, Hmgb1, Ifi35, Irak1, Irak2, Irak4, Irf3, Lbp,
Letmd1, Lrrfip2, Ltf, Ly96, Lyn, Map3k7, Mfhas1, Myd88, Naglu, Nfkbia, Ninj1, Nmi, Nod2, Nr1d1, Nr1h3, Oas1a, Oas1c, Oas1d, Oas1e, Oas1f, Oas1h, Peli1, Pik3ap1, Pik3r1, Pja2,
Prkce, Ptpn22, Rab11fip2, Rab13, Rab7b, Rela, Ripk2, Rnf115, S100a14, Scimp, Sqstm1, Tax1bp1, Tbk1, Ticam1, Ticam2, Tirap, Tlr1, Tlr2, Tlr4, Tlr5, Tlr6, Tmem126a, Tnfaip3, Tnip2, Tnip3,
Traf3, Traf6, Trem2, Tril, Trim32, Wdfy1, Ywhae, Znrf1
